GO term: cytidine transport
Species: Macaca mulatta
Database: Gene Ontology annotations
Description: The directed movement of cytidine, cytosine riboside, into, out of or within a cell, or between cells, by means of some agent such as a transporter or pore.
Identifier: GO:0015861
Parent terms: is a pyrimidine nucleoside transport
Aspect: biological process
Evidence codes: IBA biological aspect of ancestor; IEA electronic annotation

Genes annotated directly (3):
- SLC29A2 (solute carrier family 29 member 2): involved in, IEA
- SLC28A1 (solute carrier family 28 member 1): involved in, IBA; IEA
- SLC29A3 (solute carrier family 29 member 3): involved in, IEA
